GO term: positive regulation of receptor localization to synapse
Species: Canis lupus familiaris
Database: Gene Ontology annotations
Description: Any process that activates or increases the frequency, rate or extent of receptor localization to synapse.
Identifier: GO:1902685
Synonyms: positive regulation of receptor localisation to synapse; up regulation of receptor localisation to synapse; up regulation of receptor localization to synapse; up-regulation of receptor localisation to synapse; up-regulation of receptor localization to synapse; upregulation of receptor localisation to synapse
Parent terms: is a positive regulation of biological process; is a regulation of receptor localization to synapse
Regulates: positively regulates receptor localization to synapse
Aspect: biological process
Evidence codes: IEA electronic annotation

Genes annotated directly (1):
- ZDHHC3 (zinc finger DHHC-type palmitoyltransferase 3): involved in, IEA
